# Golgi-associated vesicle

Organism: Dictyostelium discoideum
Source: Gene Ontology annotations
Aspect: cellular component
Evidence codes: IDA direct assay

Any vesicle associated with the Golgi complex and involved in mediating transport within the Golgi or between the Golgi and other parts of the cell.

Genes annotated directly (2):
- grp94 (heat shock protein Hsp90 family protein): located in, IDA PMID:15652353
- ponA (actin binding protein): located in, IDA PMID:2673549

Further genes annotated to more specific terms (22):
ap1b1, ap1g1, ap1s1, ap1s2, apm1, chcA, clc, comA, copA, copB, copB2, copE, copG, copZ1, DDB_G0268320, DDB_G0268702, DDB_G0270238, DDB_G0286735, DDB_G0289571, DDB_G0293086, DDB_G0293628, tstD

Identifier: GO:0005798
Parent terms: is a cytoplasmic vesicle
Child terms with annotated genes: COPI-coated vesicle (11); trans-Golgi network transport vesicle (10); Golgi-associated vesicle membrane (20)
